# Signet-Ring Cell Adenocarcinoma Gastric

Organism: Homo sapiens
Source: Harmonizome dataset DisGeNET Gene-Disease Associations
Set type: disease
Association: gene-disease associations curated from genetic association studies
Measurement: genetic association by data aggregation from genome-wide association and other genetic association studies

Genes (8):
CDH1, CDX2, FGF13, FGF2, FN1, GATA3, HPSE, UPK2

Link: https://www.disgenet.org/browser/0/1/0/C1335965
